# Protein phosphatase 1 regulatory subunits (PPP1R)

Organism: Homo sapiens
Source: HGNC gene groups

PPP1R subunits (also known as PP1-interacting proteins, or PIPs) direct the substrate specificity of protein phosphatase 1 catalytic (PPP1C) subunits. The large number of PPP1Rs reflects the wide substrate range of the serine/threonine phosphatase holoenzymes. References: PMID:22360570.

Members (181):
SACS ITPR3 ELFN2 AHCYL1 WDR81 FARP1 MARF1 PPP1R13B TRPC5 PPP1R9B SPATA2 PPP1R15B BCL2L2 NEK2 CSMD1 PPP1R17 PARD3 SPRED1 FER AKAP11 CSRNP3 PPP1R27 PPP1R16A PPP1R3G SLC12A2
ITGA2B POLD3 SH3GLB1 AXIN1 PPP1R9A MYO16 PPP1R26 WWC1 GRM1 PPP1R12B PCDH11X PPP1R12A RPL5 ZCCHC9 PPP1R3F STAU1 SFPQ RIMBP2 MKI67 CDC25C TMEM132D OCLN GRM5 NCOR1 MAP1B
CAMSAP3 ORC5 PPP1R1C CCDC8 RYR1 EIF2AK2 PTK2 ARFGEF3 KCNK10 TNS1 LMTK1 ELFN1 DLG2 SLC7A14 WNK1 AKAP1 SPOCD1 PPP1R1B CNST SRSF10 CLCN7 PKMYT1 SPZ1 PPP1R14D CASP2
PPP1R3D RB1CC1 PPP1R18 SH2D4A OPN3 PPP1R3B PPP1R10 PPP1R11 AURKA RPGRIP1L PPP1R7 PFKM CEP192 CHCHD6 PPP1R16B TP53BP2 CD2BP2 SAXO4 PPP1R8 PPP1R21 TMEM225 BCL2L1 PPP1R3A IKZF1 PHACTR4
ANKRD42 TMEM132C URI1 DZIP3 PCDH7 NEFL ZFYVE16 CDCA2 HCFC1 RRP1B PHACTR3 CSRNP2 BRCA1 PREX2 NONO TSKS TRPC4AP PPP1R3E KNL1 PLCL1 KIF18A HSPB6 GPATCH2 PPP1R1A PPP1R35
GRM7 GPR12 ITPR1 PPP1R12C TRA2B GRXCR1 PHRF1 PPP1R15A BCL2 NOM1 UBN1 PCIF1 KCNA6 NOC2L EIF2S2 PPP1R36 PPP1R37 MAPT TRIM28 CENPE PPP1R3C SH3RF2 LMTK3 VDR PPP1R14B
WBP11 PPP1R14A DDX31 MYO1D HDAC6 TSC2 APC TRIM42 SFI1 AKAP9 RBM26 PPP1R14C CASP9 FKBP15 CHCHD3 ANKRD28 SYTL2 PPP1R2 SLC9A1 VPS54 YLPM1 ELL MPHOSPH10 DLG3 SMARCB1
LMTK2 MCM7 PPP1R42 DNAI7 HYDIN AURKB

Identifier: HGNC group 694
